infection-induced acute-onset axonal neuropathy
Homo sapiens, Alliance of Genome Resources disease annotations

A motor neuron disease characterized by acute onset of progressive muscle weakness and axonal sensorimotor neuropathy following an infection or febrile episode in infancy or early childhood that has material basis in homozygous or compound heterozygous mutation in the RCC1 gene on chromosome 1p35. Affected individuals may have progressive cerebral and cerebellar atrophy and may have recurrent episodes resulting in loss of ambulation, long-term ventilatory support, or early death.

Identifier: DOID:0070798
Synonyms: IIAAN
Parent terms: is a autosomal recessive disease; is a motor neuron disease; is a axonal neuropathy
Evidence codes: IAGP association of genotype and phenotype

Associated genes (1):
- RCC1 (regulator of chromosome condensation 1): implicated, IAGP
